ZNF563 (zinc finger protein 563)
Homo sapiens, ChEA3 tissue library, osteoblast

Content: genes co-expressed with the factor in samples of this tissue

Co-expressed genes (300):
DNAH14, AP002962.1, ACSM2B, ZNF790, RP4-597J3.1, EFCAB5, ZNF626, H2AC8, UGT1A1, TEX9, RP11-8L18.2, SPATA7, ACAP1, SPCS1, RP11-709A23.2, SLC22A25, H2BC7, H4C1, H2AC11, AMN1, H2BC17, CCDC169, LIN7C, LYPLAL1, BMP2KL,
H2BC14, ZNF277, H3C13, H2BC8, ZNF426, H3C11, SPATA6L, NRSN1, RP11-697N18.1, BEST3, PPP1R26P1, H3C2, GLRA3, MRPS30, H1-2, FAM204A, RP3-472M2.2, SACK1A, TAS2R18P, TPH2, ENPP7P8, CEP70, C6orf163, H3C10, H4C11,
ZNF250, AP004289.1, SPAG16, SUGT1, ZNF506, BROX, TSPAN19, RP11-123C21.3, H3C1, H1-3, TPRG1, H3C3, ZNF430, SDCCAG8, RPS15AP6, BTBD9, SLC25A51, INMT, GIMAP2, DNAI4, DRC9, RP11-551L14.4, CYP20A1, SLC25A16, H2AC12,
H3C15, H3C14, ZNF788P, TYRO3P, ZNF394, IHO1, SMAD2, H3C7, RP11-226E21.4, POC1B, RP11-160A9.3, MPV17L, TRAPPC3L, INTS6, H4C3, RP11-507M3.1, RP11-437B10.1, ANKAR, DSG3, H2AC16, RP11-749H20.3, SYCP3, RP11-705C15.2, GLRX5, H2AC19,
ZNF876P, ZNF85, GTPBP10, HTR3B, EML6, SCAI, ASPA, ZNF280D, UBE3D, RSRC1, BICDL1, ZNF557, EID3, H2AC13, BSPRY, SLC34A2, LCLAT1, GSTO2, LHFPL5, ITPRID1, SIGLEC8, ZNF208, ZNF429, GDAP2, ADAM32,
ZNF625, H2BC15, SLC2A3P4, CYB5R4, FCRL5, PATE2, RP11-24B13.2, DPH6, SENP5, B4GALNT2, ZNF121, PIAS2, RP11-33B1.1, RGS9, SLC24A2, NOTCH2NLA, DLEU1, PEX13, CD6, ANGPTL3, PPEF2, MTPAP, ZNF844, ZNF562, CCNB2P1,
CIBAR1, SUZ12P1, GPR18, CTD-2540L5.9, H2AC17, SLC28A2, DNAL1, MEGF11, PHF3, MPPED2, RP11-106E7.1, H2BC3, ZNF283, CCDC66, APLF, RP11-106D4.3, H2AC14, ESRRG, ARL17B, DCLRE1C, C16orf54, SCG3, APOL4, H4C6, PLLP,
ZNF595, ANKRD30BL, EPPIN, ZNF675, H1-4, SLC3A1, PCCA, HSPA8P19, PKD2L2, FBXO15, ZNF480, SPATA17, FGGY, RP11-453N18.1, PCDHGA8, MAPK9, ACSM5, KTN1, CCNG1, CFAP69, BEAN1, RGSL1, ZNF543, H4C16, CTC-422A18.1,
GTPBP8, TOR1AIP2, PIGB, EVI2A, RAB22A, SMIM8, ZNF544, SAR1B, LCN15, HYKK, STXBP4, METTL8, DNAJC24, NUDT6, H1-1, CTD-2370N5.3, H4C14, NPM1P11, KCNV1, NUBPL, MKRN9P, POU5F2, ZNF765, ZNF19, LCORL,
CLEC2B, RP11-98J23.1, RP5-864K19.6, POTEG, CA1, AGO3, HMGB1P23, CIAO2AP1, RPL12P29, H2BC18, ZNF442, TBC1D31, VMA21, MAGI2, ABHD1, CCDC91, RP1-34B20.21, RP11-578F21.1, ZNF654, GPR137C, SLC1A6, ERVW-1, RP11-320P11.1, STPG4, RP11-395C17.1,
RP11-384L8.2, GUSBP1, RP11-2H8.4, H2BC11, ZNF717, CLPS, ARHGAP15, DIPK2B, CEP162, CFAP299, PATE4, MPC2, RP11-467I20.4, IRAK1BP1, IZUMO1, ZNF451, DYNAP, EFCAB6, ZNF264, ZNF814, AFG2A, RP11-386I23.1, DELEC1, TBC1D32, BBIP1,
EYS, RAD17P2, PLCG2, RP11-454F8.2, RP11-356I18.1, H2BC4, ZSWIM1, AC003989.4, YAF2, LRRC19, RP11-203I2.2, POU5F1P5, PHF14, FBXL20, TATDN3, MKRN5P, USP3, MTERF1, EFCAB12, PARD6B, ABCA10, DIP2C-AS1, CLLU1, RGS17P1, TMEM41B
